# Proximal convoluted tubular cell, Kidney

Organism: Homo sapiens
Source: CellMarker 2.0
Tissue: Kidney
Condition: normal

Marker genes (7):
- ADRA1A (adrenoceptor alpha 1A): review (PMID 34843404)
- SLC22A8 (solute carrier family 22 member 8): experiment (PMID 32754283)
- SLC5A12 (solute carrier family 5 member 12): review (PMID 34843404)
- SLC5A2 (solute carrier family 5 member 2): review (PMID 34843404)
- SLC6A19 (solute carrier family 6 member 19): review (PMID 34843404)
- SLC7A8 (solute carrier family 7 member 8): review (PMID 34843404)
- SLC7A9 (solute carrier family 7 member 9): review (PMID 34843404)

Papers: Single-cell analysis reveals immune landscape in kidneys of patients with chronic transplant rejection. Theranostics 2020 (PMID 32754283) | How Many Cell Types Are in the Kidney and What Do They Do. Annual review of physiology 2021 (PMID 34843404)
